Clefting disorders (part 1 of 2)
Homo sapiens, PanelApp Australia gene panels (green: diagnostic grade; amber: borderline; red: low evidence)

This panel contains genes associated with syndromic and non-syndromic cleft lip and palate. With thanks to Genomics England PanelApp for the original design of this panel. The panel incorporates the 'Cleft Lip' and 'Cleft Palate' panels developed by VCGS.

Parent terms: is a Dysmorphic and congenital abnormality syndromes

Genes on the panel (317):
- FRAS1 (Fraser extracellular matrix complex subunit 1): green, (biallelic; Fraser syndrome, 219000) PMID:17163535 PMID:16894541
- LRP6: amber, (monoallelic; cleft lip; cleft palate)
- TXNL4A: green, (biallelic; Burn-McKeown syndrome, MIM# 608572; Choanal atresia - deafness - cardiac defects - dysmorphism syndrome, MONDO:0012064) PMID:25434003
- PRKCI (protein kinase C iota): green, (monoallelic; Van der Woude syndrome MONDO:0019508, PRKCI-related) PMID:40902599
- KCNJ2 (potassium inwardly rectifying channel subfamily J member 2): green, (monoallelic; ANDERSEN CARDIODYSRHYTHMIC PERIODIC PARALYSIS; Cleft palate) PMID:12163457
- AUTS2: amber, (monoallelic; Intellectual developmental disorder, autosomal dominant 26, MIM# 615834) PMID:31788251 PMID:37010288
- SPECC1L: green, (monoallelic; GBBB2; ?Facial clefting, oblique, 1, 600251) PMID:8849002 PMID:21703590
- ZFHX4: green, (monoallelic; neurodevelopmental disorder, ZFHX4-related (MONDO:0700092))
- FBXO11: amber, (monoallelic; Intellectual developmental disorder with dysmorphic facies and behavioral abnormalities, 618089; cleft lip) PMID:17035249 PMID:30057029
- EFTUD2: green, (monoallelic; MANDIBULOFACIAL DYSOSTOSIS, GUION-ALMEIDA TYPE; MFDGA)
- SHH: green, (monoallelic; HOLOPROSENCEPHALY 3; HPE3)
- DYNC2I2: amber, (biallelic; SRTD11; SHORT-RIB THORACIC DYSPLASIA 11 WITH OR WITHOUT POLYDACTYLY)
- ALG9: red, (biallelic; GILLESSEN-KAESBACH-NISHIMURA SYNDROME; GIKANIS)
- SMC3: green, (monoallelic; CORNELIA DE LANGE SYNDROME 3; CDLS3)
- RBPJ: amber, (monoallelic; ADAMS-OLIVER SYNDROME) PMID:28160419 PMID:22883147
- TCTN3: green, (biallelic; OFD4; OROFACIODIGITAL SYNDROME IV)
- ZEB2: green, (monoallelic; Mowat-Wilson syndrome, MIM# 235730; MONDO:0009341) PMID:29300384 PMID:27831545
- CPLANE1: green, (biallelic; OFD6; OROFACIODIGITAL SYNDROME VI)
- PGM1: green, (biallelic; Congenital disorder of glycosylation, type It	614921; Cleft palate) PMID:31563034 PMID:26303607
- MED16: green, (biallelic; Guillouet-Gordon syndrome MIM#621220) PMID:40081376
- DDX3X: amber, (x-linked; MRX102; MENTAL RETARDATION, X-LINKED 102)
- FOXC2: green, (monoallelic; Cleft palate; LYMPHEDEMA-DISTICHIASIS SYNDROME)
- YAP1: green, (monoallelic; Coloboma, ocular, with or without hearing impairment, cleft lip/palate, and/or mental retardation, MIM#120433) PMID:24462371 PMID:27267789
- COBLL1: amber, (monoallelic; Cleft lip/palate MONDO:0016044, COBLL1-related) PMID:36493769
- FBRSL1: amber, (monoallelic; Malformation and intellectual disability syndrome; Cleft palate) PMID:32424618
- SELENOI: red, (biallelic; Spastic paraplegia 81, autosomal recessive, MIM# 618768) PMID:28052917 PMID:39806532
- TAF11: red, (monoallelic; cleft lip MONDO:0004747) PMID:39727181
- FANCL: red, (biallelic; Fanconi anemia, complementation group L, 614083) PMID:25754594
- POMT2: red, (biallelic; Muscular dystrophy-dystroglycanopathy (congenital with brain and eye anomalies), type A, 2, 613150) PMID:15894594
- SMOC1: red, (biallelic; MLA; MICROPHTHALMIA WITH LIMB ANOMALIES)
- PLCH1: amber, (biallelic; Holoprosencephaly 14, MIM# 619895) PMID:33820834
- ARHGAP31: green, (monoallelic; AOS1; ADAMS-OLIVER SYNDROME 1)
- NSDHL: red, (x-linked; CONGENITAL HEMIDYSPLASIA WITH ICHTHYOSIFORM ERYTHRODERMA AND LIMB DEFECTS)
- KMT2A: amber, (monoallelic; Wiedemann-Steiner syndrome, OMIM:605130) PMID:25929198 PMID:30305169
- EFNB1: green, (other; Craniofrontonasal dysplasia, MIM# 304110) PMID:15166289 PMID:18627045
- PSAT1: red, (biallelic; Neu-Laxova syndrome 2, 616038) PMID:25152457
- STRA6: red, (biallelic; MCOPS9; MICROPHTHALMIA, SYNDROMIC 9)
- ATRX: red, (unknown; MENTAL RETARDATION-HYPOTONIC FACIES SYNDROME, X-LINKED, 1; MRXHF1) PMID:9788563
- ACTB: green, (monoallelic; Baraitser-Winter syndrome 1, MIM# 243310) PMID:22366783
- CNTNAP1: green, (biallelic; Hypomyelinating neuropathy, congenital, 3, OMIM:618186) PMID:28374019 PMID:29511323
- FLNA: green, (x-linked; OTOPALATODIGITAL SYNDROME, TYPE I; Otopalatodigital syndrome, type II, 304120  (includes clefting)) PMID:10706363 PMID:20301567
- ESRP2: green, (monoallelic; Orofacial cleft MONDO:0000358, ESRP2-related) PMID:29805042 PMID:39179789
- COLEC11: green, (biallelic; 3MC2; 3MC SYNDROME 2)
- PAX3: green, (monoallelic; WAARDENBURG)
- EBP: green, (x-linked; MEND SYNDROME; MEND)
- CDKN1C: green, (monoallelic; BECKWITH-WIEDEMANN SYNDROME; BWS) PMID:20503313
- COL11A1: green, (monoallelic; Orofacial Clefting with skeletal features; Stickler Syndrome)
- POLR1D: green, (monoallelic; TCS2; TREACHER COLLINS SYNDROME 2)
- SOX2: red, (monoallelic; MICROPHTHALMIA, SYNDROMIC 3; MCOPS3)
- RPS26: green, (monoallelic; DBA10; DIAMOND-BLACKFAN ANEMIA 10) PMID:20116044
- IRF6: green, (monoallelic; lip pits; Cleft palate)
- CTNND1: green, (monoallelic; Blepharocheilodontic syndrome 2, MIM# 617681) PMID:28301459 PMID:32196547
- FREM2: red, (biallelic; Fraser syndrome, 219000) PMID:15838507 PMID:16894541
- PIGN: green, (biallelic; MULTIPLE CONGENITAL ANOMALIES-HYPOTONIA-SEIZURES SYNDROME 1; MCAHS1) PMID:27038415 PMID:24852103
- BMP4: green, (monoallelic; Orofacial cleft 11 600625; Microphthalmia, syndromic 6, MIM# 607932) PMID:31053785 PMID:19249007
- POLR1A: green, (monoallelic; Acrofacial dysostosis, Cincinnati type MIM#616462) PMID:25913037
- CDC45: amber, (biallelic; Meier-Gorlin syndrome 7, 617063; MGORS7) PMID:27374770
- LOXL3 (lysyl oxidase like 3): green, (biallelic; Stickler syndrome, MONDO:0019354, LOXL3-related) PMID:25663169 PMID:26307084
- NEK1: green, (biallelic; Short-rib thoracic dysplasia 6 with or without polydactyly, MIM# 263520; Orofaciodigital syndrome II , MIM# 252100) PMID:21211617 PMID:22499340
- DNMT3B (DNA methyltransferase 3 beta): red, (biallelic; Immunodeficiency-centromeric instability-facial anomalies syndrome 1, 267000) PMID:17893117 PMID:23486536
- BOC: red, (monoallelic; Orofacial clefting, MONDO:0000358, BOC-related) PMID:40464334 PMID:28677295
- TRRAP: green, (monoallelic; Developmental delay with or without dysmorphic facies and autism, MIM#	618454) PMID:30827496
- WDR35: amber, (biallelic; SHORT-RIB THORACIC DYSPLASIA 7 WITH OR WITHOUT POLYDACTYLY; SRTD7)
- NECTIN1: green, (biallelic; Cleft lip/palate-ectodermal dysplasia syndrome MIM#225060; Zlotogora-Ogur syndrome) PMID:10932188 PMID:26953873
- COL11A2: green, (monoallelic; Cleft palate; OSMED)
- FLNB: green, (both monoallelic and biallelic; Spondylocarpotarsal synostosis syndrome (includes clefting), BIALLELIC, autosomal or pseudoautosomal, 272460; Atelosteogenesis, type I (includes clefting), MONO)
- SON: green, (monoallelic; ZTTK SYNDROME; ZTTKS) PMID:27545680
- CC2D2A: green, (biallelic; MKS6; Meckel-Gruber syndrome) PMID:18513680 PMID:19777577
- SKI: green, (monoallelic; SHPRINTZEN-GOLDBERG CRANIOSYNOSTOSIS SYNDROME; SGS)
- POMT1: red, (biallelic; Muscular dystrophy-dystroglycanopathy (congenital with brain and eye anomalies), type A, 1, 236670) PMID:12369018
- NKX2-6: red, (unknown; CTHM; CONOTRUNCAL HEART MALFORMATIONS)
- MAPRE2: green, (monoallelic; SKIN CREASES, CONGENITAL SYMMETRIC CIRCUMFERENTIAL, 2; CSCSC2)
- KAT6A: green, (monoallelic; MENTAL RETARDATION, AUTOSOMAL DOMINANT 32; MRD32)
- CDK20: green, (biallelic; Lemire-Marshall-Drivas-Chitayat syndrome, MIM# 621676) PMID:42409022
- CHST14: green, (biallelic; EHLERS-DANLOS SYNDROME, MUSCULOCONTRACTURAL TYPE, 1; EDSMC1)
- ERBB2 (erb-b2 receptor tyrosine kinase 2): amber, (both monoallelic and biallelic; Congenital heart disease - left ventricular outflow tract obstruction defects; MONDO:0005453) PMID:40329538 PMID:33720042
- NOTCH2: amber, (monoallelic; Hajdu-Cheney syndrome, OMIM:102500) PMID:9188663 PMID:30329210
- STAMBP: green, (biallelic; MICCAP; MICROCEPHALY-CAPILLARY MALFORMATION SYNDROME)
- NEDD4L: green, (monoallelic; Periventricular nodular heterotopia 7 (includes clefting), 617201; Cleft palate) PMID:27694961
- POGZ: amber, (monoallelic; White-Sutton syndrome, MIM# 616364) PMID:26942287 PMID:26739615
- NKX2-5: red, (unknown; CTHM; CONOTRUNCAL HEART MALFORMATIONS) PMID:22155005
- ZRSR2: green, (x-linked; Orofaciodigital syndrome XXI, MIM# 301132)
- PGAP2: red, (unknown; HYPERPHOSPHATASIA WITH MENTAL RETARDATION SYNDROME 3; HPMRS3)
- ESCO2: green, (biallelic; Juberg-Hayward syndrome, MIM# 216100; Roberts-SC phocomelia syndrome, MIM#268300) PMID:32977150
- INTS1 (integrator complex subunit 1): red, (biallelic; Neurodevelopmental disorder with cataracts, poor growth, and dysmorphic facies, MIM# 618571; Cleft palate) PMID:28542170 PMID:30622326
- MYMK: green, (biallelic; Carey-Fineman-Ziter syndrome, MIM# 254940) PMID:28681861
- CANT1: red, (unknown; DBQD1; DESBUQUOIS DYSPLASIA 1) PMID:27881841
- AFDN: red, (monoallelic; Cleft lip/palate, MONDO:0016044, AFDN-related) PMID:36384317
- TGFBR1: green, (monoallelic; LOEYS-DIETZ SYNDROME 1; LDS1)
- AMER1: green, (x-linked; Osteopathia striata with cranial sclerosis, MIM# 300373) PMID:20209645 PMID:19079258
- UBE3B: amber, (biallelic; Kaufman oculocerebrofacial syndrome, OMIM:244450) PMID:23200864 PMID:23687348
- ARCN1: green, (monoallelic; Short stature, rhizomelic, with microcephaly, micrognathia, and developmental delay  617164) PMID:27476655 PMID:35300924
- GNB1: green, (monoallelic; Intellectual developmental disorder, autosomal dominant 42, MIM# 616973) PMID:27108799 PMID:32134617
- LRRC32: amber, (biallelic; Cleft palate, proliferative retinopathy, and developmental delay (CPPRDD) syndrome, MIM# 619074) PMID:41041957
- FOXP2: red, (monoallelic; Speech-language disorder-1, MIM# 602081) PMID:27734906 PMID:15326624
- BMP2: green, (monoallelic; Short stature, facial dysmorphism, and skeletal anomalies with or without cardiac anomalies, 617877; Cleft palate) PMID:29198724 PMID:21671386
- CHD4: amber, (monoallelic; Sifrim-Hitz-Weiss syndrome, MIM 617159) PMID:31388190 PMID:37010288
- RAI1: red, (monoallelic; SMS; SMITH-MAGENIS SYNDROME)
- SATB2: green, (monoallelic; Glass syndrome, MIM# 612313; MONDO:0100147) PMID:16179223 PMID:29023086
- SIX3: green, (monoallelic; HOLOPROSENCEPHALY 2; HPE2)
- RPL5: green, (monoallelic; DIAMOND-BLACKFAN ANEMIA 6; Cleft palate) PMID:19061985
- KIFBP: green, (biallelic; GOSHS; Goldberg-Shprintzen megacolon syndrome, 609460) PMID:16760737 PMID:7338549
- RAX: amber, (biallelic; Microphthalmia, syndromic 16, MIM#611038)
- GNAI3: green, (monoallelic; Auriculocondylar syndrome 1, OMIM #602483) PMID:22560091 PMID:16114046
- IFT172: green, (biallelic; SRTD10; SHORT-RIB THORACIC DYSPLASIA 10 WITH OR WITHOUT POLYDACTYLY)
- SALL4: green, (monoallelic; DUANE-RADIAL RAY SYNDROME; DRRS)
- CTCF: green, (monoallelic; Mental retardation, autosomal dominant 21 (MIM#615502)) PMID:23746550 PMID:31239556
- PLCB4: green, (both monoallelic and biallelic; Auriculocondylar syndrome 2A, MIM# 614669; Auriculocondylar syndrome 2B, MIM# 620458) PMID:23315542 PMID:23913798
- FGFR3: amber, (monoallelic; Muenke syndrome, OMIM:602849; Hypochondroplasia, OMIM:146000) PMID:22565872 PMID:29150894
- MN1: green, (monoallelic; Cleft palate; CEBALID syndrome, MIM#	618774) PMID:33351141 PMID:31834374
- HNRNPK: green, (monoallelic; Au-Kline syndrome MIM#616580)
- XYLT1: green, (biallelic; DESBUQUOIS DYSPLASIA 2; DBQD2)
- TSR2: red, (x-linked; Diamond-Blackfan anemia 14 with mandibulofacial dysostosis, MIM# 300946; Cleft palate) PMID:24942156
- GPC3: green, (x-linked; SIMPSON-GOLABI-BEHMEL SYNDROME, TYPE 1; SGBS1)
- EIF4A3: green, (biallelic; Richieri-Costa-Pereira syndrome; Robin sequence with cleft mandible and limb anomalies, 268305) PMID:10594883 PMID:29112243
- DHODH: green, (biallelic; Miller syndrome, MIM# 263750) PMID:19915526 PMID:20220176
- SF3B4: green, (monoallelic; ACROFACIAL DYSOSTOSIS 1, NAGER TYPE; AFD1) PMID:22541558
- PIK3R2: red, (monoallelic; MPPH1; MEGALENCEPHALY-POLYMICROGYRIA-POLYDACTYLY-HYDROCEPHALUS SYNDROME 1)
- RYR1: red, (both monoallelic and biallelic; RYR1-related myopathy - MONDO:0100150) PMID:23553484
- UQCC2: red, (biallelic; MITOCHONDRIAL COMPLEX III DEFICIENCY, NUCLEAR TYPE 7; MC3DN7) PMID:24385928
- KDM6A: green, (x-linked; Kabuki syndrome 2, 300867) PMID:24664873 PMID:22197486
- WNT3: red, (biallelic; TETRAAMELIA SYNDROME, AUTOSOMAL RECESSIVE; TETAMS) PMID:14872406
- BCOR: green, (x-linked; MCOPS2; MICROPHTHALMIA, SYNDROMIC 2)
- SLC26A2: green, (biallelic; De la Chapelle dysplasia (includes clefting), 256050; DIASTROPHIC DYSPLASIA) PMID:12866518 PMID:25667404
- TBX22: green, (x-linked; Cleft palate with ankyloglossia, 303400; Cleft palate) PMID:19648124 PMID:17846996
- COL9A1: green, (biallelic; Autosomal recessive Stickler syndrome; Stickler syndrome, type IV (ophthalmological: myopia, retinal detachment and cataracts, orofacial: micrognathia, midface ) PMID:16909383 PMID:21421862
- SUMO1 (small ubiquitin like modifier 1): red, (monoallelic; Cleft Lip with or without Cleft Palate; Orofacial cleft 10, 613705) PMID:22492558
- FGFR1: green, (monoallelic; Kallmann syndrome 2; Hartsfield syndrome, 615465) PMID:19504604 PMID:25394172
- COL9A2: amber, (biallelic; Stickler syndrome, type V, MIM# 614284) PMID:21671392 PMID:31090205
- PIGA: red, (x-linked; Multiple congenital anomalies-hypotonia-seizures syndrome 2, MIM# 300868, MONDO:0010466) PMID:22305531 PMID:22514539
- TELO2: green, (biallelic; YHFS; YOU-HOOVER-FONG SYNDROME)
- EIF2S3: green, (x-linked; MRXSBRK; MENTAL RETARDATION, X-LINKED, SYNDROMIC, BORCK TYPE)
- TRIM37: green, (biallelic; MULIBREY NANISM)
- KAT5: amber, (monoallelic; Neurodevelopmental disorder wtih dysmorphic facies, sleep disturbance, and brain abnormalities, OMIM #619103)
- ANKRD17: amber, (monoallelic; Chopra-Amiel-Gordan syndrome, MIM# 619504; Intellectual disability) PMID:33909992
- SOX9: green, (monoallelic; CAMPOMELIC DYSPLASIA,114290; Campomelic dysplasia with autosomal sex reversal, 114290) PMID:7485151 PMID:7990924
- SMAD3: green, (monoallelic; LOEYS-DIETZ SYNDROME 3; LDS3)
- SIX5: red, (monoallelic; Branchiootorenal syndrome 2, MIM# 610896) PMID:17357085 PMID:33624842
- SF3B2: green, (monoallelic; Craniofacial microsomia, MIM#164210) PMID:34344887
- SIX1: green, (monoallelic; BOS3; BRANCHIOOTIC SYNDROME 3)
- PIGV: green, (biallelic; HYPERPHOSPHATASIA WITH MENTAL RETARDATION SYNDROME 1; HPMRS1) PMID:24129430 PMID:21739589
- LMX1B: red, (monoallelic; Nail-patella syndrome,  161200) PMID:2012138
- RPS17: red, (monoallelic; DIAMOND-BLACKFAN ANEMIA 4; DBA4)
- DLG1: red, (monoallelic; cleft lip/palate MONDO:0016044)
- DLL4: green, (monoallelic; ADAMS-OLIVER SYNDROME)
- B3GAT3: red, (unknown; JDSCD; MULTIPLE JOINT DISLOCATIONS, SHORT STATURE, AND CRANIOFACIAL DYSMORPHISM WITH OR WITHOUT CONGENITAL HEART DEFECTS)
- WASHC5: red, (biallelic; RTSC1; RITSCHER-SCHINZEL SYNDROME 1) PMID:24065355
- EOGT (EGF domain specific O-linked N-acetylglucosamine transferase): green, (biallelic; ADAMS-OLIVER SYNDROME)
- OFD1: green, (x-linked; OROFACIODIGITAL SYNDROME I; OFD1)
- ALX3: amber, (biallelic; Frontonasal dysplasia 1, MIM# 136760; Frontorhiny) PMID:19409524 PMID:22106187
- MAP3K7: green, (monoallelic; AD-FMD; Frontometaphyseal dysplasia 2, 617137) PMID:28498505 PMID:25899317
- CHD1: red, (unknown; Cleft palate)
- PIEZO2: green, (monoallelic; MWKS; DA3, MARDEN-WALKER SYNDROME) PMID:24726473
- SEC24D: red, (unknown; Cleft lip with or without cleft palate, MONDO:0016034, SEC24D-related)
- TTC21B: amber, (biallelic; SHORT-RIB THORACIC DYSPLASIA 4 WITH OR WITHOUT POLYDACTYLY; SRTD4)
- B3GALT6 (beta-1,3-galactosyltransferase 6): amber, (unknown; SPONDYLOEPIMETAPHYSEAL DYSPLASIA WITH JOINT LAXITY, TYPE 1, WITH OR WITHOUT FRACTURES; Ehlers-Danlos syndrome, progeroid type, 2 615349)
- KIF7: green, (biallelic; ACLS; ACROCALLOSAL SYNDROME) PMID:21552264
- TWIST2: red, (monoallelic; BARBER-SAY SYNDROME; BBRSAY)
- TFAP2B: red, (monoallelic; Char syndrome, MIM# 169100)
- ATR: amber, (unknown; SECKEL SYNDROME 1; SCKL1)
